Compounds and their targets, DGIdb
Organism: Homo sapiens

ST. JOHN'S WORT: SLC6A2 (TTD)
IOBENGUANE I-123: SLC6A2 (TTD)
RADIX POLYGALAE EXTRACT PDC-1421: SLC6A2 (TTD)
XEN-2174: SLC6A2 (TTD)
CERE-120: SLC6A2 (TTD)
Roclatan: SLC6A2 (TTD)
MCT-125: SLC6A2 (TTD)
18F-LMI-1195: SLC6A2 (TTD)
XEN2174: SLC6A2 (TdgClinicalTrial)
NSD-644: SLC6A2 (TdgClinicalTrial); SLC6A3 (TdgClinicalTrial); SLC6A4 (TdgClinicalTrial)
DOV 102,677: SLC6A2 (TdgClinicalTrial); SLC6A3 (TdgClinicalTrial); SLC6A4 (TdgClinicalTrial)
DOV 216,303: SLC6A2 (TdgClinicalTrial); SLC6A3 (TdgClinicalTrial); SLC6A4 (TdgClinicalTrial)
AD 337: SLC6A2 (TdgClinicalTrial); SLC6A4 (TdgClinicalTrial)
NSD-788: SLC6A2 (TdgClinicalTrial); SLC6A4 (TdgClinicalTrial); GABRG3 (TTD)
SERDEXMETHYLPHENIDATE CHLORIDE: SLC6A2 (inhibitor; ChEMBL); SLC6A3 (inhibitor; ChEMBL)
DIETHYLPROPION HYDROCHLORIDE: SLC6A2 (inhibitor; ChEMBL); SLC6A3 (inhibitor; ChEMBL)
PHENMETRAZINE HYDROCHLORIDE: SLC6A2 (inhibitor; ChEMBL); SLC6A3 (inhibitor; ChEMBL)
PYROVALERONE HYDROCHLORIDE: SLC6A2 (inhibitor; ChEMBL); SLC6A3 (inhibitor; ChEMBL)
NS-2359: SLC6A2 (inhibitor; ChEMBL); SLC6A3 (inhibitor; ChEMBL); SLC6A4 (inhibitor; ChEMBL)
CENTANAFADINE: SLC6A2 (inhibitor; ChEMBL); SLC6A3 (inhibitor; ChEMBL); SLC6A4 (inhibitor; ChEMBL)
VENLAFAXINE HYDROCHLORIDE: SLC6A2 (inhibitor; ChEMBL); SLC6A4 (inhibitor; ChEMBL)
IMIPRAMINE PAMOATE: SLC6A2 (inhibitor; ChEMBL); SLC6A4 (inhibitor; ChEMBL)
FAXELADOL: SLC6A2 (inhibitor; ChEMBL); SLC6A4 (inhibitor; ChEMBL); OPRM1 (agonist; ChEMBL)
REBOXETINE: SLC6A2 (inhibitor; ChEMBL, GuideToPharmacology, TTD); CYP3A4 (DTC)
MAZINDOL: SLC6A2 (inhibitor; ChEMBL, GuideToPharmacology, TTD); SLC6A3 (inhibitor; ChEMBL, GuideToPharmacology); SLC6A4 (inhibitor; ChEMBL)
VILOXAZINE HYDROCHLORIDE: SLC6A2 (inhibitor; ChEMBL, TTD)
TAPENTADOL HYDROCHLORIDE: SLC6A2 (inhibitor; ChEMBL, TTD); OPN4 (TTD); OPRM1 (agonist; ChEMBL)
EDIVOXETINE: SLC6A2 (inhibitor; ChEMBL, TdgClinicalTrial)
[3H]NISOXETINE: SLC6A2 (inhibitor; GuideToPharmacology)
N-DESALKYLQUETIAPINE: SLC6A2 (inhibitor; GuideToPharmacology)
NISOXETINE: SLC6A2 (inhibitor; GuideToPharmacology)
TOLUDESVENLAFAXINE: SLC6A2 (inhibitor; GuideToPharmacology); SLC6A4 (inhibitor; GuideToPharmacology); SLC6A3 (inhibitor; GuideToPharmacology)
IOBENGUANE I-131: SLC6A2 (other/unknown; ChEMBL)
PSEUDOEPHEDRINE POLISTIREX: SLC6A2 (other/unknown; ChEMBL)
BETHANIDINE SULFATE: SLC6A2 (other/unknown; ChEMBL)
PSEUDOEPHEDRINE SULFATE: SLC6A2 (other/unknown; ChEMBL)
BRETYLIUM TOSYLATE: SLC6A2 (other/unknown; ChEMBL)
GUANETHIDINE MONOSULFATE: SLC6A2 (other/unknown; ChEMBL)
PHENYLPROPANOLAMINE POLISTIREX: SLC6A2 (other/unknown; ChEMBL); ADRA1A (agonist; ChEMBL)
PHENYLPROPANOLAMINE HYDROCHLORIDE: SLC6A2 (other/unknown; ChEMBL); ADRA1A (agonist; ChEMBL)
